GO term: protein transport
Species: Arabidopsis thaliana
Database: Gene Ontology annotations
Description: The directed movement of proteins into, out of or within a cell, or between cells, by means of some agent such as a transporter or pore.
Identifier: GO:0015031
Parent terms: is a transport; is a intracellular protein localization; is a establishment of protein localization
Child terms with annotated genes: intracellular protein transport (366); protein secretion (8); protein import (8); symbiont intracellular protein transport in host (2); retrograde protein transport, ER to cytosol (9); Golgi to plasma membrane protein transport (5); protein transmembrane transport (127)
Aspect: biological process
Further genes annotated only to more specific terms: 407
Evidence codes: IBA biological aspect of ancestor; IDA direct assay; IEA electronic annotation; IMP mutant phenotype

Genes annotated directly (9):
- ATZW10 (centromere/kinetochore protein, putative (ZW10)): acts upstream of or within, IMP PMID:24118572
- AT3G27325 (hydrolases, acting on ester bond): acts upstream of or within, IMP PMID:34618080
- VPS2.1 (SNF7 family protein): acts upstream of or within, IMP PMID:21934143 | involved in, IBA
- AT4G32160 (Phox (PX) domain-containing protein): involved in, IMP PMID:27288222; IEA; IBA
- AT3G15380 (Plasma-membrane choline transporter family protein): involved in, IMP PMID:29284002
- AT5G24350 (neuroblastoma-amplified sequence protein): acts upstream of or within, IMP PMID:24118572
- AT5G55510 (Mitochondrial import inner membrane translocase subunit Tim17/Tim22/Tim23 family protein): involved in, IDA PMID:34064964
- AT2G25350 (Phox (PX) domain-containing protein): involved in, IEA; IBA
- AT3G15920 (Phox (PX) domain-containing protein): involved in, IMP PMID:27288222; IEA; IBA

Genes annotated directly: involved in, IEA (59):
- GDI (GDP dissociation inhibitor family protein / Rab GTPase activator family protein)
- ELC (Ubiquitin-conjugating enzyme/RWD-like protein)
- GDI1 (guanosine nucleotide diphosphate dissociation inhibitor 1)
- AT1G29310 (SecY protein transport family protein)
- AT3G15490 (Regulator of Vps4 activity in the MVB pathway protein)
- SCAMP4 (Secretory carrier membrane protein (SCAMP) family protein)
- SCY2 (SecY protein transport family protein)
- AT1G31730 (Adaptin family protein)
- GDI2 (RAB GDP dissociation inhibitor 2)
- AT3G48570 (secE/sec61-gamma protein transport protein)
- delta-ADR (delta-adaptin)
- AT2G30695 (bacterial trigger factor)
- ARLA1A (ADP-ribosylation factor-like A1A)
- AP19 (associated protein 19)
- AT1G34220 (Regulator of Vps4 activity in the MVB pathway protein)
- SCAMP3 (Secretory carrier membrane protein (SCAMP) family protein)
- AT1G25420 (Regulator of Vps4 activity in the MVB pathway protein)
- AT4G35410 (Clathrin adaptor complex small chain family protein)
- AT2G38830 (Ubiquitin-conjugating enzyme/RWD-like protein)
- AT3G50860 (Clathrin adaptor complex small chain family protein)
- AT1G51900 (Regulator of Vps4 activity in the MVB pathway protein)
- AT4G23460 (Adaptin family protein)
- AT1G47830 (SNARE-like superfamily protein)
- ARLA1B (ADP-ribosylation factor-like A1B)
- AT2G19710 (Regulator of Vps4 activity in the MVB pathway protein)
- AT4G29440 (Regulator of Vps4 activity in the MVB pathway protein)
- VPS35A (vacuolar protein sorting-associated 35A-like protein)
- AT5G62650 (Tic22-like family protein)
- AT1G79910 (Regulator of Vps4 activity in the MVB pathway protein)
- HCF106 (Bacterial sec-independent translocation protein mttA/Hcf106)
- AT5G22780 (Adaptor protein complex AP-2, alpha subunit)
- SC3 (secretory carrier 3)
- SCY1 (SECY homolog 1)
- AT1G52315 (Regulator of Vps4 activity in the MVB pathway protein)
- AT3G20920 (translocation protein-like protein)
- ARLA1D (ADP-ribosylation factor-like A1D)
- AT4G32350 (Regulator of Vps4 activity in the MVB pathway protein)
- AT2G14830 (Ist1p)
- ELC-Like (ELCH-like protein)
- AT5G28750 (Bacterial sec-independent translocation protein mttA/Hcf106)
- SCAMP5 (SCAMP family protein)
- AT5G50460 (secE/sec61-gamma protein transport protein)
- SCAMP2 (Secretory carrier membrane protein (SCAMP) family protein)
- AT4G11380 (Adaptin family protein)
- AT1G13340 (Regulator of Vps4 activity in the MVB pathway protein)
- Tic22-III (Tic22-like family protein)
- ARLA1C (ADP-ribosylation factor-like A1C)
- AT5G11490 (adaptin family protein)
- AT4G24840 (oligomeric golgi complex subunit-like protein)
- AT2G19790 (SNARE-like superfamily protein)
- Tic22-IV (Tic22-like family protein)
- AT5G55220 (trigger factor type chaperone family protein)
- alpha-ADR (alpha-adaptin)
- AT2G34250 (SecY protein transport family protein)
- AT1G78720 (SecY protein transport family protein)
- VPS35B (VPS35 homolog B)
- VPS35C (VPS35 homolog C)
- AT4G24920 (secE/sec61-gamma protein transport protein)
- AT4G35730 (Regulator of Vps4 activity in the MVB pathway protein)

Genes annotated directly: involved in, IBA (6):
- VPS46.2 (SNF7 family protein)
- VPS2.2 (SNF7 family protein)
- VPS24.2 (SNF7 family protein)
- VPS24.1 (SNF7 family protein)
- VPS2.3 (vacuolar protein sorting-associated protein 2.3)
- VPS46.1 (vacuolar protein sorting 46.1)
